PMC3101870__F1
Homo sapiens, Harmonizome dataset PFOCR Pathway Figure Associations 2024

Three levels of regulation of the IGF-IR pathwayand its components (Pathway Figure Optical Character Recognition, )

Study: PMC3101870
Link: https://pfocr.wikipathways.org/figures/PMC3101870__F1.html
Set type: pathway
Association: protein-pathway associations extracted from figures in published literature
Measurement: association by literature curation

Genes (8):
- GRB2 (growth factor receptor bound protein 2)
- GH1 (growth hormone 1)
- GHRH (growth hormone releasing hormone)
- PTEN (phosphatase and tensin homolog)
- BAD (BCL2 associated agonist of cell death)
- IGF1R (insulin like growth factor 1 receptor)
- IGF2R (insulin like growth factor 2 receptor)
- MTOR (mechanistic target of rapamycin kinase)
